retina (part 7 of 9)
Mus musculus, Alliance of Genome Resources curated wild-type expression

Identifier: EMAPA:17168
Parent terms: part of eye; part of eye posterior segment
Child terms with annotated genes: embryonic fissure (4); intraretinal space (3); optic disc (16); neural retina (2455); retina epithelium (667); retina limiting lamina (6); retina blood vessel (20)
Aspect: anatomical structure
Further genes annotated only to more specific terms: 1128

Genes expressed here, continued:
- Gnat2: (TS28, RT-PCR) PMID:19805139; (TS28, RT-PCR) PMID:16868010; 5 more
- Cenpu: (TS27, RNA in situ) PMID:23724000; (TS28, RNA in situ) PMID:23724000
- Setbp1: (TS23, RNA in situ) PMID:16602821; (TS28, RNA in situ) PMID:16602821
- Npr3: (TS28, RNA in situ) PMID:16602821; (TS23, RNA in situ) PMID:16602821
- Mertk: (TS23, RNA in situ) PMID:16602821; (TS28, RNA in situ) PMID:16602821
- A330076H08Rik: (TS28, RNA in situ) PMID:16602821; (TS23, RNA in situ) PMID:16602821
- Api5: (TS28, RNA in situ) PMID:16602821
- A430035B10Rik (RIKEN cDNA A430035B10 gene): (TS28, RT-PCR) PMID:23341629
- Phrf1: (TS28, RNA in situ) PMID:15226823; (TS24, RNA in situ) PMID:15226823
- Ggnbp2: (TS21, RNA in situ) PMID:15618518
- Dixdc1: (TS21, RNA in situ) PMID:15857680; (TS22, RNA in situ) PMID:16378754
- Wdr12: (TS28, RNA in situ) PMID:16602821; (TS23, RNA in situ) PMID:16602821
- Dio2: (TS28, RNA in situ) PMID:15226823; (TS26, RNA in situ) PMID:15226823
- Syt5: (TS22, RNA in situ) PMID:14681479
- Aif1: (TS28, immunohistochemistry) PMID:27008858; (TS28, immunohistochemistry) PMID:18366138
- Mllt11: (TS26, RT-PCR) PMID:36131367; (TS24, RT-PCR) PMID:36131367; 3 more
- Fzd2: (TS22, RNA in situ) PMID:14681479; (TS22, RNA in situ) PMID:17953485
- Gpm6b (glycoprotein m6b): (TS28, RT-PCR) PMID:23341629
- Tnc: (TS26, immunohistochemistry) PMID:17722031; (TS21, immunohistochemistry) PMID:17722031; 2 more
- Fezf2: (TS28, RNA in situ) PMID:16602821; (TS22, immunohistochemistry) PMID:26861874; 9 more
- Plppr4: (TS28, RT-PCR) PMID:23341629
- Elavl3: (TS23, RNA in situ) PMID:16602821; (TS28, RNA in situ) PMID:16602821; 1 more
- Hnf1b: (TS27, RNA in situ) PMID:15618518; (TS22, RNA in situ) PMID:14681479; 1 more
- Nnt: (TS22, RT-PCR) PMID:14973295
- Akap8l: (TS28, RNA in situ) PMID:16602821
- Socs2: (TS28, RT-PCR) PMID:29361558; (TS27, RT-PCR) PMID:29361558; 3 more
- Mfap2: (TS23, RNA in situ) PMID:16602821; (TS28, RNA in situ) PMID:16602821
- Gstm7 (glutathione S-transferase, mu 7): (TS23, RNA in situ) PMID:16602821; (TS28, RNA in situ) PMID:16602821
- Rxra: (TS22, northern) PMID:10490294; (TS24, northern) PMID:10490294; 3 more
- Hdlbp: (TS21, RNA in situ) PMID:16033648
- Chrm4 (cholinergic receptor, muscarinic 4): (TS28, RNA in situ) PMID:16602821; (TS22, RNA in situ) PMID:14681479; 1 more
- Snca (synuclein, alpha): (TS27, immunohistochemistry) PMID:19885730; (TS24, immunohistochemistry) PMID:19885730; 10 more
- Mat2a (methionine adenosyltransferase 2A): (TS28, RNA in situ) PMID:15226823
- Atg4d: (TS28, RNA in situ) PMID:16602821; (TS23, RNA in situ) PMID:16602821
- Sox11: (TS28, RNA in situ) PMID:15226823; (TS28, RNA in situ) PMID:16602821; 8 more
- Fat3: (TS22, immunohistochemistry) PMID:17131403; (TS28, western) PMID:17131403
- Btf3l4: (TS22, RNA in situ) PMID:15226823; (TS22, RNA in situ) PMID:14681479; 4 more
- Cspg4: (TS28, immunohistochemistry) PMID:16965941; (TS24, RT-PCR) PMID:31609468; 2 more
- Dcc: (TS21, western) PMID:30905607; (TS23, western) PMID:30905607; 6 more
- Pcdhb1: (TS28, RT-PCR) PMID:18279309; (TS24, RT-PCR) PMID:18279309
- Flot1: (TS22, RNA in situ) PMID:14681479
- Dock10: (TS28, RNA in situ) PMID:16602821; (TS23, RNA in situ) PMID:16602821
- Vax2: (TS27, RNA in situ) PMID:10421837; (TS27, RT-PCR) PMID:11830578; 10 more
- Negr1: (TS22, RNA in situ) PMID:14681479
- Brd3 (bromodomain containing 3): (TS27, RNA in situ) PMID:15618518; (TS21, RNA in situ) PMID:15618518
- Mir103-2: (TS21, RNA in situ) PMID:33898453; (TS27, RNA in situ) PMID:33898453; 1 more
- Tmem176b: (TS22, RNA in situ) PMID:14681479; (TS28, RT-PCR) PMID:23341629
- Prtg: (TS28, RT-PCR) PMID:23341629
- Rbfox3: (TS23, RNA in situ) PMID:16602821; (TS28, RNA in situ) PMID:16602821; 1 more
- Aox1: (TS28, RT-PCR) PMID:23341629
- Ftsj3: (TS23, RNA in situ) PMID:16602821; (TS28, RNA in situ) PMID:16602821
- Sptssa: (TS28, RT-PCR) PMID:15163632
- Arln: (TS28, RT-PCR) PMID:15163632
- Atxn10: (TS23, RNA in situ) PMID:16602821; (TS28, RNA in situ) PMID:16602821
- Nhlrc2: (TS28, RNA in situ) PMID:16602821
- Lsm7: (TS27, RNA in situ) PMID:16033648; (TS21, RNA in situ) PMID:16033648
- Lmbr1l: (TS28, knock-in reporter)
- Esr1: (TS21, RNA in situ) PMID:15618518; (TS27, RNA in situ) PMID:15618518; 1 more
- Socs3: (TS24, RT-PCR) PMID:29361558; (TS27, RT-PCR) PMID:29361558; 3 more
- Gadd45a: (TS23, RNA in situ) PMID:21267068
- Id2: (TS27, RNA in situ) PMID:15618518; (TS21, RNA in situ) PMID:15618518; 1 more
- Traf4: (TS22, RNA in situ) PMID:14681479; (TS21, RNA in situ) PMID:9507120
- Ca15: (TS22, RNA in situ) PMID:14681479
- Tm4sf20: (TS28, RNA in situ) PMID:16602821
- Ebpl: (TS26, RNA in situ) PMID:15226823
- Eed: (TS28, RNA in situ) PMID:16602821; (TS23, RNA in situ) PMID:16602821
- Foxl1 (forkhead box L1): (TS21, RNA in situ) PMID:15618518; (TS27, RNA in situ) PMID:15618518; 1 more
- Dnmt3l: (TS22, RNA in situ) PMID:14681479
- Hmgb2: (TS27, RNA in situ) PMID:15618518
- Nono: (TS21, RNA in situ) PMID:16033648; (TS27, RNA in situ) PMID:16033648
- Brd4 (bromodomain containing 4): (TS27, RNA in situ) PMID:15226823; (TS26, RNA in situ) PMID:15226823; 1 more
- Rom1: (TS28, RT-PCR) PMID:15163632; (TS28, RT-PCR) PMID:19805139; 1 more
- Igf2: (TS28, RNA in situ) PMID:15226823; (TS22, RNA in situ) PMID:14681479; 2 more
- Prdx5: (TS27, RNA in situ) PMID:15618518
- Ndst3: (TS28, RNA in situ) PMID:16602821
- Col4a3: (TS27, RNA in situ) PMID:16033648; (TS28, RT-PCR) PMID:23341629
- Art1: (TS22, RNA in situ) PMID:14681479
- Ldha: (TS21, RNA in situ) PMID:30333037; (TS22, RNA in situ) PMID:14681479; 1 more
- Rbmxl1: (TS27, RNA in situ) PMID:16033648; (TS21, RNA in situ) PMID:16033648
- Zfp536: (TS23, RNA in situ) PMID:21267068
- Polm: (TS28, RT-PCR) PMID:27172884; (TS21, RT-PCR) PMID:27172884
- Opn1sw: (TS21, RT-PCR) PMID:36631163; (TS22, RT-PCR) PMID:15163632; 37 more
- Pafah1b1: (TS25, RNA in situ) PMID:22522921; (TS28, RNA in situ) PMID:16602821; 2 more
- Cdh8: (TS28, RNA in situ) PMID:16602821; (TS28, RT-PCR) PMID:25126785
- Caml: (TS28, RNA in situ) PMID:16602821
- Gsr: (TS28, RNA in situ) PMID:15226823
- Nisch (nischarin): (TS23, RNA in situ) PMID:16602821; (TS28, RNA in situ) PMID:16602821; 1 more
- Lef1: (TS20, RNA in situ) PMID:25545010
- Gaa: (TS28, RNA in situ) PMID:16602821; (TS23, RNA in situ) PMID:16602821
- Atg16l1: (TS23, RNA in situ) PMID:16602821; (TS28, RNA in situ) PMID:16602821
- H2-K1: (TS28, RT-PCR) PMID:23341629
- Pole3: (TS27, RNA in situ) PMID:15618518; (TS21, RNA in situ) PMID:15618518
- Etf1: (TS28, RNA in situ) PMID:16602821
- Mylk: (TS28, RNA in situ) PMID:16602821
- Cntn4: (TS23, RNA in situ) PMID:16602821; (TS28, RNA in situ) PMID:16602821
- Atp1b1: (TS24, RNA in situ) PMID:17444492; (TS28, RNA in situ) PMID:16602821
- Cerkl (ceramide kinase-like): (TS28, western) PMID:23142158; (TS28, RT-PCR) PMID:23142158
- Ints15: (TS23, RNA in situ) PMID:21267068
- Mgarp: (TS27, RNA in situ) PMID:15226823
- Gja4: (TS28, RNA in situ) PMID:16602821; (TS23, RNA in situ) PMID:16602821
- Cnga1: (TS28, RT-PCR) PMID:16868010; (TS28, RT-PCR) PMID:19805139; 1 more
- Acot2: (TS22, RNA in situ) PMID:14681479
- Map1b: (TS23, RNA in situ) PMID:21267068; (TS23, RNA in situ) PMID:16602821; 1 more
- Marf1: (TS21, RNA in situ) PMID:16033648; (TS27, RNA in situ) PMID:16033648
- Srebf1: (TS22, RNA in situ) PMID:14681479
- Fabp5: (TS23, RNA in situ) PMID:16602821; (TS28, RNA in situ) PMID:16602821
- Stau1: (TS21, RNA in situ) PMID:16033648; (TS23, RNA in situ) PMID:16602821; 2 more
- Ccnd2: (TS22, RNA in situ) PMID:14681479; (TS27, western) PMID:17699765; 5 more
- Cep83: (TS28, RT-PCR) PMID:23341629
- Grik1: (TS26, RNA in situ) PMID:9051806; (TS24, RNA in situ) PMID:9051806
- Cadm1: (TS28, western) PMID:21217103; (TS19, RNA in situ) PMID:11711859; 2 more
- Tfap2a: (TS23, immunohistochemistry) PMID:22411557; (TS21, RNA in situ) PMID:15618518; 4 more
- Gsk3b: (TS23, RNA in situ) PMID:16602821; (TS23, RNA in situ) PMID:21267068; 2 more
- Ric8a: (TS26, RT-PCR) PMID:29380551
- Flt4: (TS28, RNA in situ) PMID:16602821; (TS23, RNA in situ) PMID:16602821
- Zer1: (TS23, RNA in situ) PMID:16602821; (TS28, RNA in situ) PMID:16602821
- Ppp4r1: (TS23, RNA in situ) PMID:16602821; (TS28, RNA in situ) PMID:16602821
- Oosp2: (TS28, RNA in situ) PMID:16602821; (TS23, RNA in situ) PMID:16602821
- Kcnq4: (TS28, RT-PCR) PMID:16207888
- Gck: (TS22, RNA in situ) PMID:14681479
- Cbr3: (TS28, RT-PCR) PMID:23341629
- Etfa: (TS22, RNA in situ) PMID:14681479
- Golga2: (TS22, immunohistochemistry) PMID:25636444; (TS27, immunohistochemistry) PMID:25636444; 1 more
- St6gal1: (TS22, RNA in situ) PMID:14681479
- Mir15b: (TS21, RNA in situ) PMID:33898453; (TS24, RNA in situ) PMID:33898453; 1 more
- Kif18a: (TS28, RNA in situ) PMID:16602821; (TS23, RNA in situ) PMID:16602821
- Sall3: (TS28, RNA in situ) PMID:15226823; (TS28, RT-PCR) PMID:15163632
- Fam222b: (TS28, RNA in situ) PMID:16602821
- Mir184: (TS28, RT-PCR) PMID:17597072; (TS27, RT-PCR) PMID:17597072; 2 more
- Atp6v1a: (TS22, RNA in situ) PMID:14681479
- Rdh10: (TS22, RNA in situ) PMID:14681479; (TS22, RNA in situ) PMID:18399539
- Aqp1: (TS28, RT-PCR) PMID:23341629; (TS28, RT-PCR) PMID:15163632
- Prxl2a: (TS23, RNA in situ) PMID:21267068
- Myb: (TS28, RNA in situ) PMID:16602821; (TS27, RNA in situ) PMID:15618518; 2 more
- Mir194-1: (TS20, RNA in situ) PMID:28941704; (TS22, RT-PCR) PMID:17597072; 3 more
- Col5a1: (TS28, RT-PCR) PMID:12874293
- Lrig1: (TS22, RNA in situ) PMID:14681479
- Axin1: (TS28, RNA in situ) PMID:15226823
- Pip5k1c: (TS22, RNA in situ) PMID:14681479
- Unc45a (unc-45 myosin chaperone A): (TS28, RNA in situ) PMID:15226823
- Htra1: (TS28, RT-PCR) PMID:23341629
- Pcdh9: (TS22, RNA in situ) PMID:14681479
- Lypd1: (TS23, RNA in situ) PMID:21267068
- Cnnm2: (TS28, RNA in situ) PMID:16602821; (TS23, RNA in situ) PMID:16602821
- Amigo1: (TS28, RT-PCR) PMID:12629050; (TS28, RNA in situ) PMID:16602821
- Etfb (electron transferring flavoprotein, beta polypeptide): (TS27, RNA in situ) PMID:15226823
- Ppp1r2: (TS28, RNA in situ) PMID:16110338
- Grm8: (TS28, RNA in situ) PMID:16602821; (TS24, RNA in situ) PMID:7722646; 1 more
- St8sia1: (TS22, RNA in situ) PMID:14681479
- Atp5mc3 (ATP synthase membrane subunit c locus 3): (TS22, RNA in situ) PMID:14681479
- Ackr2: (TS23, RNA in situ) PMID:16602821; (TS28, RNA in situ) PMID:16602821
- Bbs1: (TS28, RNA in situ) PMID:16602821
- Hprt1: (TS23, RNA in situ) PMID:16602821; (TS22, RNA in situ) PMID:14681479; 1 more
- Ralgapb: (TS28, RNA in situ) PMID:16602821; (TS23, RNA in situ) PMID:16602821
- Cux2: (TS21, RNA in situ) PMID:15618518
- Acvr1b: (TS23, RNA in situ) PMID:16602821; (TS28, RNA in situ) PMID:16602821
- E2f8 (E2F transcription factor 8): (TS23, RNA in situ) PMID:16602821; (TS28, RNA in situ) PMID:16602821
- Peg3: (TS21, RNA in situ) PMID:15618518
- Dusp8: (TS28, RNA in situ) PMID:16602821; (TS28, RNA in situ) PMID:15226823; 1 more
- Suv39h1: (TS23, RNA in situ) PMID:16602821; (TS28, RNA in situ) PMID:16602821
- Tubb3: (TS23, immunohistochemistry) PMID:17320079; (TS23, immunohistochemistry) PMID:18417110; 20 more
- Pcdhb8: (TS28, RT-PCR) PMID:18279309; (TS24, RT-PCR) PMID:18279309
- Hoxb6 (homeobox B6): (TS21, RNA in situ) PMID:15618518
- Rb1 (RB transcriptional corepressor 1): (TS28, immunohistochemistry) PMID:15939381; (TS28, western) PMID:10380928; 14 more
- Ago2: (TS21, RNA in situ) PMID:16033648; (TS27, RNA in situ) PMID:16033648
- Mir140: (TS22, RT-PCR) PMID:17597072; (TS27, RT-PCR) PMID:17597072; 2 more
- Nrn1 (neuritin 1): (TS21, RT-PCR) PMID:30333037; (TS28, RT-PCR) PMID:18265009
- Fbl: (TS22, RNA in situ) PMID:35041640
- Ccr9: (TS23, RNA in situ) PMID:16602821; (TS28, RNA in situ) PMID:16602821
- Gngt1: (TS28, RT-PCR) PMID:8858601; (TS28, RT-PCR) PMID:19805139
- Trp53bp1 (transformation related protein 53 binding protein 1): (TS26, RT-PCR) PMID:21779340; (TS23, RNA in situ) PMID:21267068
- Pds5a: (TS22, RNA in situ) PMID:14681479
- Dock2 (dedicator of cyto-kinesis 2): (TS28, RNA in situ) PMID:16602821
- Crnkl1: (TS27, RNA in situ) PMID:16033648; (TS21, RNA in situ) PMID:16033648
- Maz: (TS28, RNA in situ) PMID:15226823
- Ptpn11: (TS28, western) PMID:21576358; (TS22, immunohistochemistry) PMID:21576358
- Mcm5: (TS22, RNA in situ) PMID:14681479
- Akt1: (TS23, RNA in situ) PMID:16602821; (TS22, immunohistochemistry) PMID:22258620; 2 more
- Adsl: (TS24, RT-PCR) PMID:31609468; (TS28, RT-PCR) PMID:31609468; 3 more
- Plcxd2 (phosphatidylinositol-specific phospholipase C, X domain containing 2): (TS28, RNA in situ) PMID:16602821; (TS23, RNA in situ) PMID:16602821
- Pkmyt1: (TS27, RNA in situ) PMID:15226823; (TS28, RNA in situ) PMID:15226823; 1 more
- Ly6h: (TS23, RNA in situ) PMID:16602821; (TS28, RNA in situ) PMID:16602821
- Sbk1: (TS22, RNA in situ) PMID:14681479
- Tac1: (TS26, RNA in situ) PMID:11180952; (TS27, RNA in situ) PMID:11180952; 2 more
- Hmx1: (TS27, RNA in situ) PMID:15618518; (TS21, RNA in situ) PMID:15618518
- Sat1: (TS22, RNA in situ) PMID:14681479; (TS28, RNA in situ) PMID:15226823; 4 more
- Uchl1: (TS22, RNA in situ) PMID:14681479; (TS28, RNA in situ) PMID:16602821; 1 more
- Zfp954: (TS23, RNA in situ) PMID:21267068
- Pmaip1: (TS21, RT-PCR) PMID:30333037
- Coasy: (TS28, northern) PMID:11980892
- Malat1: (TS23, RNA in situ) PMID:16602821; (TS28, RNA in situ) PMID:16602821
- Fktn: (TS28, RNA in situ) PMID:16602821; (TS23, RNA in situ) PMID:16602821
- Ctsd: (TS23, RNA in situ) PMID:16602821; (TS22, RNA in situ) PMID:21648018; 4 more
- Cfap206: (TS28, RNA in situ) PMID:32376681
- Lrp10: (TS23, RNA in situ) PMID:16602821; (TS28, RNA in situ) PMID:16602821
- Otx1: (TS28, RNA in situ) PMID:16602821; (TS23, RNA in situ) PMID:24148613; 6 more
- Robo1: (TS24, RNA in situ) PMID:15226823; (TS22, RNA in situ) PMID:10864955
- Gpr55: (TS26, western) PMID:26730399; (TS27, western) PMID:26730399; 6 more
- Abca13: (TS24, RT-PCR) PMID:31609468; (TS27, RT-PCR) PMID:31609468; 1 more
- Rfxank: (TS28, RNA in situ) PMID:16602821
- Ostf1: (TS28, western) PMID:28936620; (TS28, knock-in reporter) PMID:28936620
- Arl8b: (TS23, RNA in situ) PMID:21267068
- Cnr2: (TS28, RNA in situ) PMID:16602821; (TS23, RNA in situ) PMID:16602821
- Cacng6: (TS23, RNA in situ) PMID:16602821; (TS28, RNA in situ) PMID:16602821
- Ctnna1: (TS22, RNA in situ) PMID:14681479
- Impa1: (TS22, RNA in situ) PMID:14681479
- Bex1 (brain expressed X-linked 1): (TS21, RNA in situ) PMID:33100228
- Runx1t1: (TS22, RNA in situ) PMID:14681479; (TS23, RNA in situ) PMID:19618476; 3 more
- Patj: (TS28, immunohistochemistry) PMID:25636444; (TS27, immunohistochemistry) PMID:25636444; 2 more
- Syncrip: (TS22, RNA in situ) PMID:14681479; (TS21, RNA in situ) PMID:16033648; 1 more
- Nhlh1: (TS26, RNA in situ) PMID:15226823; (TS28, RNA in situ) PMID:15226823; 3 more
- Copg1: (TS22, RNA in situ) PMID:14681479
- Onecut2: (TS24, immunohistochemistry) PMID:21830221; (TS22, RNA in situ) PMID:21830221; 3 more
- Htr1f: (TS28, RNA in situ) PMID:16602821; (TS23, RNA in situ) PMID:16602821
- Ptpn6: (TS28, RT-PCR) PMID:23341629
- Nup88: (TS27, RNA in situ) PMID:16033648; (TS21, RNA in situ) PMID:16033648
- Zfp423: (TS22, RNA in situ) PMID:14681479; (TS22, RNA in situ) PMID:17953485
- Mcm6: (TS21, immunohistochemistry) PMID:18265020
- Chrdl1 (chordin-like 1): (TS28, RT-PCR) PMID:23341629
- Dut (deoxyuridine triphosphatase): (TS28, RNA in situ) PMID:16602821
- Klc3: (TS28, western) PMID:12427867
- Creb3 (cAMP responsive element binding protein 3): (TS21, RNA in situ) PMID:15618518
- Ankrd33: (TS28, RT-PCR) PMID:20026326; (TS28, RNA in situ) PMID:20026326; 1 more
- Rnaseh1: (TS28, RNA in situ) PMID:16602821; (TS23, RNA in situ) PMID:16602821
- Pcdhb11: (TS28, RT-PCR) PMID:18279309; (TS24, RT-PCR) PMID:18279309
- Foxi1: (TS22, RNA in situ) PMID:14681479
- Mdh2: (TS22, RNA in situ) PMID:14681479
- Tab2: (TS22, RNA in situ) PMID:14681479
- Cdkn2b: (TS23, RNA in situ) PMID:16602821; (TS28, RNA in situ) PMID:16602821
- Cpsf4l (cleavage and polyadenylation specific factor 4-like): (TS28, RNA in situ) PMID:16602821; (TS23, RNA in situ) PMID:16602821
- Calb2: (TS28, immunohistochemistry) PMID:22222602; (TS23, RNA in situ) PMID:16602821; 5 more
- Gpatch1: (TS21, RNA in situ) PMID:16033648; (TS27, RNA in situ) PMID:16033648
- Cnr1: (TS23, RNA in situ) PMID:16602821; (TS28, RNA in situ) PMID:16602821; 1 more
- Ccl4: (TS28, RNA in situ) PMID:16602821
- P2rx5: (TS25, immunohistochemistry) PMID:23271560; (TS21, immunohistochemistry) PMID:23271560
- Por: (TS22, RNA in situ) PMID:14681479
- Gls: (TS22, RNA in situ) PMID:14681479
- Syt2: (TS22, RNA in situ) PMID:14681479
- Cort (cortistatin): (TS28, RNA in situ) PMID:16602821; (TS23, RNA in situ) PMID:16602821
- Azi2: (TS28, RNA in situ) PMID:16602821; (TS23, RNA in situ) PMID:16602821
- Mir211: (TS28, RT-PCR) PMID:17597072; (TS28, RT-PCR) PMID:19933188; 5 more
- Smpd3: (TS22, RNA in situ) PMID:14681479
- Arrb2: (TS23, RNA in situ) PMID:21267068
- Pou4f3: (TS23, immunohistochemistry) PMID:9630743; (TS24, immunohistochemistry) PMID:9630743; 3 more
- Mvk: (TS22, RNA in situ) PMID:14681479
- Ccl2: (TS23, RNA in situ) PMID:21267068; (TS23, RNA in situ) PMID:16602821; 1 more
- Limk2: (TS28, RNA in situ) PMID:15226823
- Dok1: (TS28, RNA in situ) PMID:16602821; (TS23, RNA in situ) PMID:16602821
- Ngb: (TS28, RT-PCR) PMID:27542528
- Wdr46: (TS28, RNA in situ) PMID:16602821
- Arc: (TS23, RNA in situ) PMID:16602821; (TS28, RNA in situ) PMID:16602821
- Aldh6a1: (TS28, RNA in situ) PMID:16602821; (TS23, RNA in situ) PMID:16602821
- Fubp1: (TS27, RNA in situ) PMID:16033648; (TS28, RNA in situ) PMID:16602821; 1 more
- Crygd (crystallin, gamma D): (TS28, RT-PCR) PMID:15163632
- Taf15 (TATA-box binding protein associated factor 15): (TS27, RNA in situ) PMID:16033648; (TS21, RNA in situ) PMID:16033648
- Hsp90aa1: (TS28, RNA in situ) PMID:15226823; (TS26, RNA in situ) PMID:8974842
- Mirlet7c-2: (TS21, RNA in situ) PMID:31653921
- Nomo1: (TS23, RNA in situ) PMID:16602821; (TS26, RNA in situ) PMID:15226823; 3 more
- Srsf4: (TS27, RNA in situ) PMID:16033648; (TS21, RNA in situ) PMID:16033648
- Unc5b: (TS20, RNA in situ) PMID:12351186; (TS22, RNA in situ) PMID:12351186
- Tmprss2: (TS28, RT-PCR) PMID:20152175
- Tfap2c: (TS23, immunohistochemistry) PMID:22411557; (TS24, immunohistochemistry) PMID:22411557
- Rab5b: (TS28, RNA in situ) PMID:16602821
- Sorbs1: (TS28, RNA in situ) PMID:16602821; (TS23, RNA in situ) PMID:21267068; 1 more
- Etv1 (ets variant 1): (TS21, RNA in situ) PMID:15618518; (TS23, RNA in situ) PMID:16602821
- Ndrg2: (TS22, RNA in situ) PMID:14681479
- Ifi44l: (TS23, RNA in situ) PMID:21267068
- Sem1: (TS22, RNA in situ) PMID:14681479
- Tlr2: (TS28, RNA in situ) PMID:16602821; (TS23, RNA in situ) PMID:16602821
- Prkra (protein kinase, interferon inducible double stranded RNA dependent activator): (TS21, RNA in situ) PMID:16033648; (TS27, RNA in situ) PMID:16033648; 1 more
- Spr (sepiapterin reductase): (TS22, RNA in situ) PMID:14681479
- Nol7 (nucleolar protein 7): (TS28, RNA in situ) PMID:15226823
- Mrps17: (TS21, RNA in situ) PMID:15618518
- Ebf4: (TS28, RNA in situ) PMID:15226823
- Efna1 (ephrin A1): (TS28, RNA in situ) PMID:16602821; (TS23, RNA in situ) PMID:16602821; 1 more
- Myl2: (TS26, RT-PCR) PMID:25172430
- Nsmf: (TS28, RNA in situ) PMID:16602821; (TS23, RNA in situ) PMID:16602821
- Pou4f1: (TS21, immunohistochemistry) PMID:27172884; (TS21, immunohistochemistry) PMID:9630743; 20 more
- Mir7-1: (TS26, RT-PCR) PMID:17597072; (TS27, RT-PCR) PMID:17597072; 2 more
- Scpep1: (TS28, RNA in situ) PMID:16602821
- Aff2: (TS28, RNA in situ) PMID:16602821
- Mapk6: (TS22, RNA in situ) PMID:14681479
- Olig1: (TS23, RNA in situ) PMID:16602821; (TS21, RNA in situ) PMID:15618518; 1 more
- Bckdha: (TS22, RNA in situ) PMID:14681479
- Gnai2: (TS27, RNA in situ) PMID:26755700; (TS27, RT-PCR) PMID:26755700; 3 more
- Neo1: (TS22, RNA in situ) PMID:17942375; (TS22, RNA in situ) PMID:14681479; 1 more
- Neurl1a: (TS26, RNA in situ) PMID:11997106
- Dlg2: (TS28, RNA in situ) PMID:16602821
- Atf5: (TS22, RNA in situ) PMID:14681479
- Foxn1: (TS28, RNA in situ) PMID:16602821; (TS23, RNA in situ) PMID:16602821
- Myl1: (TS26, RT-PCR) PMID:25172430
- Rara (retinoic acid receptor, alpha): (TS22, RNA in situ) PMID:14681479; (TS26, northern) PMID:10490294; 6 more
- Idh3g: (TS22, RNA in situ) PMID:14681479
- Fgfr3: (TS27, RNA in situ) PMID:15226823; (TS28, RNA in situ) PMID:15226823; 3 more
- Wnt4: (TS26, RT-PCR) PMID:25172430
- Plpp1: (TS22, RNA in situ) PMID:14681479
- Thumpd3: (TS21, RNA in situ) PMID:16033648; (TS27, RNA in situ) PMID:16033648
- Sucnr1: (TS28, immunohistochemistry) PMID:29771909
- Dgcr8: (TS28, RNA in situ) PMID:16602821; (TS23, RNA in situ) PMID:16602821
- Notch4: (TS23, RNA in situ) PMID:16602821; (TS28, RNA in situ) PMID:16602821
- Socs6 (suppressor of cytokine signaling 6): (TS24, RT-PCR) PMID:29361558; (TS21, RT-PCR) PMID:29361558; 2 more
- Atic: (TS28, RNA in situ) PMID:16602821; (TS23, RNA in situ) PMID:16602821
- Gng5: (TS28, RNA in situ) PMID:15226823
- Myh3: (TS26, RT-PCR) PMID:25172430
- Zfp763: (TS23, RNA in situ) PMID:21267068
- Nsfl1c: (TS28, RNA in situ) PMID:16602821; (TS23, RNA in situ) PMID:16602821
- Wnt8a: (TS22, RNA in situ) PMID:14681479
- Capg: (TS23, RNA in situ) PMID:16602821; (TS28, RNA in situ) PMID:16602821
- Rnd3: (TS28, RNA in situ) PMID:16602821; (TS23, RNA in situ) PMID:16602821
- Htr5a: (TS28, RNA in situ) PMID:16602821; (TS23, RNA in situ) PMID:16602821
- Ern2: (TS28, RNA in situ) PMID:16602821; (TS23, RNA in situ) PMID:16602821
- Hspa12a: (TS28, RNA in situ) PMID:16602821
- Slc25a12: (TS27, RNA in situ) PMID:15226823; (TS28, RNA in situ) PMID:15226823; 1 more
- Bicral: (TS22, RNA in situ) PMID:14681479
- Gli3: (TS27, RT-PCR) PMID:18417110; (TS22, RT-PCR) PMID:14973295; 2 more
- Dvl2: (TS25, RNA in situ) PMID:16487141; (TS28, RNA in situ) PMID:16602821; 2 more
- Tdg: (TS22, RNA in situ) PMID:9794235
- Pdcd1: (TS27, western) PMID:19420345; (TS28, western) PMID:19420345
- Fxr1: (TS21, RNA in situ) PMID:16033648; (TS27, RNA in situ) PMID:16033648
- Spint2: (TS28, RT-PCR) PMID:20152175
- Hnrnpa1: (TS28, RNA in situ) PMID:16110338; (TS21, RNA in situ) PMID:16033648; 1 more
- Nudt21: (TS28, RNA in situ) PMID:16602821; (TS21, RNA in situ) PMID:16033648; 3 more
- Sub1: (TS27, RNA in situ) PMID:16033648; (TS21, RNA in situ) PMID:16033648
- Htr2a: (TS23, RNA in situ) PMID:16602821; (TS28, RNA in situ) PMID:16602821
- Large1: (TS28, RNA in situ) PMID:15226823
- Palmd: (TS27, RT-PCR) PMID:15969763; (TS28, RT-PCR) PMID:15969763
- Nrp2: (TS28, RNA in situ) PMID:16602821; (TS23, RNA in situ) PMID:16602821
- Bach2: (TS21, RNA in situ) PMID:15618518
- Slc7a8: (TS28, knock-in reporter)
- Polr2l (polymerase (RNA) II (DNA directed) polypeptide L): (TS22, RNA in situ) PMID:14681479
- Gria2: (TS26, RNA in situ) PMID:9051806; (TS24, RNA in situ) PMID:9051806; 2 more
- Enpp2: (TS23, RNA in situ) PMID:16602821; (TS28, RNA in situ) PMID:16602821
- Rn7sk: (TS27, RNA in situ) PMID:16033648; (TS21, RNA in situ) PMID:16033648
- Dkk4: (TS22, RNA in situ) PMID:14681479
- Irx4: (TS21, RNA in situ) PMID:15618518; (TS27, RNA in situ) PMID:15618518; 1 more
- Plcd3 (phospholipase C, delta 3): (TS28, western) PMID:21187285; (TS22, RNA in situ) PMID:14681479
- Lhx3: (TS28, RNA in situ) PMID:16602821; (TS23, RNA in situ) PMID:16602821
- Slc30a10: (TS23, RNA in situ) PMID:16602821; (TS28, RNA in situ) PMID:16602821
- Mir31 (microRNA 31): (TS22, RT-PCR) PMID:17597072; (TS28, RT-PCR) PMID:17597072; 2 more
- Myt1: (TS21, RNA in situ) PMID:15618518
- Chd4: (TS21, RNA in situ) PMID:15618518
- Fem1a: (TS23, RNA in situ) PMID:16602821; (TS28, RNA in situ) PMID:16602821
- Agpat3: (TS28, RT-PCR) PMID:23341629
- B2m: (TS28, RT-PCR) PMID:23341629
- Ckb: (TS23, RNA in situ) PMID:16602821; (TS28, RNA in situ) PMID:16602821; 1 more
- Tbccd1 (TBCC domain containing 1): (TS27, RT-PCR) PMID:31609468; (TS24, RT-PCR) PMID:31609468; 1 more
- Lamb3: (TS28, RNA in situ) PMID:16602821
- Trim62: (TS23, RNA in situ) PMID:21267068
- Slit1: (TS22, RNA in situ) PMID:10864955; (TS27, RNA in situ) PMID:15226823; 1 more
- Cr1l: (TS28, RT-PCR) PMID:23341629
- Itgb5: (TS28, RT-PCR) PMID:21779340
- Dynlt1b: (TS28, RNA in situ) PMID:15226823
- C1qtnf5: (TS28, RT-PCR) PMID:17122142
- Uncx: (TS28, RNA in situ) PMID:16602821; (TS23, RNA in situ) PMID:16602821
- Pigp: (TS22, RNA in situ) PMID:14681479
- Bicd2 (BICD cargo adaptor 2): (TS28, RNA in situ) PMID:16602821; (TS23, RNA in situ) PMID:16602821
- Adar: (TS28, RNA in situ) PMID:16602821; (TS27, RNA in situ) PMID:16033648; 3 more
- Rheb: (TS28, RNA in situ) PMID:16602821; (TS23, RNA in situ) PMID:16602821
- Lgals3bp: (TS28, RT-PCR) PMID:23341629
- Mybl2: (TS21, RNA in situ) PMID:15618518
- Nt5c3: (TS22, RNA in situ) PMID:14681479
- Mak16: (TS27, RNA in situ) PMID:16033648; (TS21, RNA in situ) PMID:16033648
- G3bp2: (TS21, RNA in situ) PMID:16033648; (TS27, RNA in situ) PMID:16033648
- Gdap1: (TS21, RT-PCR) PMID:30333037
- Eef1a2: (TS28, RNA in situ) PMID:16602821; (TS23, RNA in situ) PMID:16602821
- Kmt2a: (TS27, RNA in situ) PMID:15618518
- Gpr158: (TS28, RNA in situ) PMID:16602821; (TS23, RNA in situ) PMID:16602821
- Pak3: (TS26, RNA in situ) PMID:15226823; (TS28, RNA in situ) PMID:15226823
- Prodh (proline dehydrogenase): (TS28, RNA in situ) PMID:16602821; (TS23, RNA in situ) PMID:16602821
- Btbd17: (TS23, RNA in situ) PMID:16602821; (TS28, RNA in situ) PMID:16602821
- Atp5mf: (TS28, RNA in situ) PMID:16602821; (TS23, RNA in situ) PMID:16602821
- Amigo3: (TS28, RT-PCR) PMID:12629050
- Doc2g: (TS28, RNA in situ) PMID:16602821
- Mfn1: (TS28, RT-PCR) PMID:30333037
- Mif: (TS28, RNA in situ) PMID:16602821; (TS23, RNA in situ) PMID:16602821; 1 more
- Bace1: (TS28, RNA in situ) PMID:11032903
- Gata6: (TS28, RNA in situ) PMID:16602821; (TS23, RNA in situ) PMID:16602821
- Pgm2l1 (phosphoglucomutase 2-like 1): (TS22, RNA in situ) PMID:14681479
- Pdxdc1: (TS23, RNA in situ) PMID:16602821; (TS28, RNA in situ) PMID:16602821
- Stx4a: (TS23, RNA in situ) PMID:16602821; (TS28, RNA in situ) PMID:16602821
- Uck2: (TS22, RNA in situ) PMID:14681479
- Sfrp2: (TS20, RNA in situ) PMID:9853965; (TS22, RNA in situ) PMID:9853965; 2 more
- Phf2: (TS22, RNA in situ) PMID:14681479
- Pygb: (TS28, RNA in situ) PMID:16602821; (TS23, RNA in situ) PMID:16602821
- Gnai1: (TS27, RNA in situ) PMID:26755700; (TS27, RT-PCR) PMID:26755700; 1 more
- Slc41a3: (TS22, RNA in situ) PMID:14681479
- Inmt: (TS22, RNA in situ) PMID:14681479
- Ifngr2: (TS22, RNA in situ) PMID:14681479
- Fzd3: (TS25, RNA in situ) PMID:16487141; (TS22, RNA in situ) PMID:14681479
- Sardh: (TS21, RT-PCR) PMID:30333037
- Ncam1: (TS22, immunohistochemistry) PMID:9331350; (TS28, RNA in situ) PMID:16602821; 1 more
- Agpat5 (1-acylglycerol-3-phosphate O-acyltransferase 5): (TS23, RNA in situ) PMID:21267068; (TS27, RNA in situ) PMID:15226823; 2 more
- Otop3: (TS25, RNA in situ) PMID:16110338
- Fasn: (TS22, RNA in situ) PMID:14681479
- S100b: (TS22, RNA in situ) PMID:14681479
- Trit1: (TS22, RNA in situ) PMID:14681479
- Grid1: (TS28, RNA in situ) PMID:16602821; (TS23, RNA in situ) PMID:16602821
- Sgk3: (TS22, RNA in situ) PMID:14681479
- Adad1: (TS27, RNA in situ) PMID:16033648
- Chrd: (TS23, RNA in situ) PMID:16602821; (TS28, RNA in situ) PMID:16602821; 1 more
- Slc43a3: (TS23, RNA in situ) PMID:16602821; (TS28, RNA in situ) PMID:16602821
- Igfbpl1: (TS22, RNA in situ) PMID:17953485; (TS22, RNA in situ) PMID:14681479
- Trib3: (TS23, RNA in situ) PMID:16602821; (TS28, RNA in situ) PMID:16602821
- Dars1: (TS22, RNA in situ) PMID:14681479
- Klk1b4: (TS23, RNA in situ) PMID:16602821; (TS28, RNA in situ) PMID:16602821
- Inpp5f: (TS24, RNA in situ) PMID:15964807
- Tcea3: (TS28, RT-PCR) PMID:23341629
- Lalba: (TS22, RNA in situ) PMID:14681479
- Rbm18: (TS27, RNA in situ) PMID:16033648; (TS21, RNA in situ) PMID:16033648
- Prmt6: (TS27, RNA in situ) PMID:16033648; (TS21, RNA in situ) PMID:16033648
- Meis3: (TS21, RNA in situ) PMID:15618518
- Dct (dopachrome tautomerase): (TS28, RT-PCR) PMID:26876013
- Npy5r: (TS28, RNA in situ) PMID:16602821
- Pde4dip: (TS22, RNA in situ) PMID:14681479
- Mitf: (TS28, RT-PCR) PMID:26876013; (TS26, RT-PCR) PMID:21779340
- B3galnt1: (TS22, RNA in situ) PMID:14681479
- Pfkfb2: (TS22, RNA in situ) PMID:14681479
- Rell1: (TS28, RT-PCR) PMID:23341629
- Il15ra: (TS28, RNA in situ) PMID:15226823
- Pten: (TS28, RNA in situ) PMID:16602821; (TS23, RNA in situ) PMID:16602821
- Agk: (TS22, RNA in situ) PMID:14681479
- Grm1: (TS28, RNA in situ) PMID:16602821; (TS23, RNA in situ) PMID:16602821; 2 more
- Sema4b: (TS28, RNA in situ) PMID:16602821; (TS23, RNA in situ) PMID:16602821
- Rbm5: (TS21, RNA in situ) PMID:16033648; (TS27, RNA in situ) PMID:16033648
- Scaf8: (TS21, RNA in situ) PMID:16033648; (TS27, RNA in situ) PMID:16033648
